Organism: Homo sapiens
Source: Harmonizome dataset PFOCR Pathway Figure Associations 2023
Set type: pathway

Genes (13):
- ELK1 (ETS transcription factor ELK1)
- LCK (LCK proto-oncogene, Src family tyrosine kinase)
- GRB2 (growth factor receptor bound protein 2)
- BAAT (bile acid-CoA:amino acid N-acyltransferase)
- SLA (Src like adaptor)
- CD28 (CD28 molecule)
- GRP (gastrin releasing peptide)
- SHB (SH2 domain containing adaptor protein B)
- LAT (linker for activation of T cells)
- ZAP70 (zeta chain of T cell receptor associated protein kinase 70)
- FYN (FYN proto-oncogene, Src family tyrosine kinase)
- ITK (IL2 inducible T cell kinase)
- TEC (tec protein tyrosine kinase)

Gene set: PMC3136489__F11
Pathways Activated during Human Asthma Exacerbation as Revealed by Gene Expression Patterns in Blood (Pathway Figure Optical Character Recognition, )
Study: PMC3136489
Link: https://pfocr.wikipathways.org/figures/PMC3136489__F11.html
